# mitochondrial mRNA catabolic process

Organism: Sus scrofa
Source: Gene Ontology annotations
Aspect: biological process
Evidence codes: IBA biological aspect of ancestor; IEA electronic annotation

The chemical reactions and pathways resulting in the breakdown of mRNA transcribed from the mitochondrial genome and occurring in the mitochondrion.

Genes annotated directly (3):
- SUPV3L1 (Suv3 like RNA helicase): involved in, IEA
- PNPT1 (polyribonucleotide nucleotidyltransferase 1): involved in, IBA; IEA
- PDE12 (phosphodiesterase 12): involved in, IEA

Identifier: GO:0000958
Parent terms: is a mitochondrial RNA catabolic process; is a mRNA catabolic process
Child terms with annotated genes: mitochondrial mRNA surveillance (1)
